# Toxoplasmosis

Organism: Homo sapiens
Source: Harmonizome dataset DisGeNET Gene-Disease Associations
Set type: disease
Association: gene-disease associations curated from genetic association studies
Measurement: genetic association by data aggregation from genome-wide association and other genetic association studies

A coccidiosis that has_material_basis_in protozoan Toxoplasma gondii. The parasite effects most genera of warm-blooded animals, including humans, but the primary host is the felid (cat) family. Animals are infected by eating infected meat, by ingestion of feces of a cat that has itself recently been infected, or transmission_by mother to fetus. The symptoms include bilateral, nontender cervical or axillary lymphadenopathy, fever, malaise, myalgia, hepatosplenomegaly, anemia and leukopenia. (Human Disease Ontology, DOID_9965)

Genes (106):
ABCB1, ACO1, ALOX12, BAX, BRCA1, C3, CASP1, CCL2, CCR1, CCR5, CD44, CD9, CD99, CENPV, CHP1, CPSF3, CSF2, CTSB, CTSC, CXCL8, DCTN3, DGAT1, DHFR, DNAJB1, DYNC1H1,
EBI3, EGFR, EMP1, F2R, FDPS, FUT2, FUT3, GABPA, GBP5, GDF15, GGPS1, GPAT3, HLA-A, HLA-C, HLA-DRB1, HM13, HMGB1, HSPA14, HSPA4, HSPD1, HSPG2, ICAM1, IDO1, IFNA1, IFNA13,
IFNG, IGF2BP1, IL10, IL15, IL17A, IL17D, IL18R1, IL1A, IL1B, IL2, IL21, IL22, IL27, IL4, IL6, IMMP1L, IRF3, KEAP1, MAPK14, MICA, MIF, MT-CO1, MYO1B, NFE2L2, NLRP3,
NOX4, OCA2, P2RX7, PHB2, PLP1, PRDX1, PSD, PTN, RMC1, SERPINA1, SKP1, SMARCB1, SOCS3, SOX2, STING1, TBC1D9, TFRC, TGFB1, TICAM2, TLR2, TLR4, TLR5, TLR7, TLR9, TMPRSS11D,
TNF, TPI1, TRIM21, TYMS, UHRF1, UNC93B1

Link: https://www.disgenet.org/browser/0/1/0/C0040558
